Organism: Homo sapiens
Source: Harmonizome dataset WikiPathways Pathways 2024
Set type: pathway
Association: protein-pathway associations from curated pathways
Measurement: association by literature curation

Genes (49):
AKT1 BAD BCL2 BCL2L1 CBL CCR3 CD69 CD86 CRKL CSF2RB CXCL8 ENPP3 FOS FYN GAB2 GRB2 HCK HRAS IL3 IL3RA IL5RA INPP5D JAK1 JAK2 JUN
LYN MAP2K1 MAPK1 MAPK3 MAPK8 PIK3CD PIK3R1 PIK3R2 PRKACA PTPN11 PTPN6 RAF1 RAPGEF1 SHC1 SOS1 SRC STAT3 STAT5A STAT5B SYK TGFB1 VAV1 YWHAB YWHAQ

Gene list: IL3 signaling
Link: https://www.wikipathways.org/pathways/WP286.html
